Organism: Mus musculus
Source: DIANA-TarBase v9

Targets supported by HITS-CLIP (5):
Lrba Mdfic Hif1a H4c4 H1f3

microRNA: mmu-miR-6541
